microRNA set: GO0001816 cytokine production
Species: Mus musculus
Database: miEAA, miRWalk GO mature

microRNAs (5):
mmu-miR-324-3p, mmu-miR-181a-5p, mmu-miR-24-3p, mmu-miR-155-5p, mmu-miR-30e-5p
